Organism: Rattus norvegicus
Source: PathWhiz, Enrichment Map gene sets
Note: members projected from human orthologs

Genes (2):
Atp4a, Atp4b

Pathway: Pantoprazole Metabolism Pathway
Identifier: PW000591
